# carnitine-acylcarnitine translocase deficiency

Organism: Rattus norvegicus
Source: Rat Genome Database disease ontology annotations
Evidence codes: ISO sequence orthology

A lipid metabolism disorder characterized by impaired long-chain fatty acid ozidation resulting in fasting-induced hypoketotic hypoglycemia, hyperammonemia, elevated creatine kinase and transaminases, dicarboxylic aciduria, very low free carnitine and abnormal acylcarnitine profile with marked elevation of the long-chain acylcarnitines that has material basis in homozygous or compound heterozygous mutation in the SLC25A20 gene on chromosome 3p21.31.

Genes annotated directly (1):
- Slc25a20 (solute carrier family 25 member 20): ISO from CTD; ISO from OMIM; ISO from ClinVar PMID:10384384

Identifier: DOID:0111585
Synonyms: CACTD; CACT Deficiency; Carnitine-Acylcarnitine Carrier Deficiency; SLC25A20-RELATED CONDITION
Parent terms: is a autosomal recessive disease; is a lipid metabolism disorder
